GO term: malic enzyme activity
Species: Pseudomonas aeruginosa PAO1
Database: Gene Ontology annotations
Description: Catalysis of the oxidative decarboxylation of malate with the concomitant production of pyruvate.
Identifier: GO:0004470
Parent terms: is a malate dehydrogenase activity
Child terms with annotated genes: malate dehydrogenase (decarboxylating) (NAD+) activity (1); malate dehydrogenase (decarboxylating) (NADP+) activity (1)
Aspect: molecular function
Evidence codes: IEA electronic annotation

Genes annotated directly (2):
- PA3471 (NAD-dependent malic enzyme): enables, IEA
- PA5046 (malic enzyme): enables, IEA
